Organism: Homo sapiens
Source: miEAA, NPInter mature

microRNAs (2):
- hsa-miR-133b
- hsa-miR-9-5p

microRNA set: NONHSAG007906
